transmembrane receptor protein serine/threonine kinase activity
Canis lupus familiaris, Gene Ontology annotations

Combining with a signal and transmitting the signal from one side of the membrane to the other to initiate a change in cell activity by catalysis of the reaction: ATP protein serine = ADP + protein serine phosphate, and ATP + protein threonine = ADP + protein threonine phosphate.

Identifier: GO:0004675
Parent terms: is a protein serine/threonine kinase activity; is a transmembrane receptor protein kinase activity
Child terms with annotated genes: transforming growth factor beta receptor activity (6); activin receptor activity (6); BMP receptor activity (4)
Aspect: molecular function
Evidence codes: IEA electronic annotation

Genes annotated directly: enables, IEA (12):
ACVR1 ACVR1B ACVR1C ACVR2A ACVR2B ACVRL1 BMPR1A BMPR1B BMPR2 LOC102154767 TGFBR1 TGFBR2

Further genes annotated to more specific terms (2):
- LOC102152602 (uncharacterized LOC102152602)
- TGFBR3 (transforming growth factor beta receptor 3)
